# Fhm

Organism: Homo sapiens
Source: Enrichr library Jensen TISSUES
Set type: genes or proteins expressed in a tissue or cell type
Resource: http://tissues.jensenlab.org/

Genes (17):
- GABRB2 (gamma-aminobutyric acid type A receptor subunit beta2)
- RPL36 (ribosomal protein L36)
- SCN1A (sodium voltage-gated channel alpha subunit 1)
- CACNA1A (calcium voltage-gated channel subunit alpha1 A)
- GIMAP7 (GTPase, IMAP family member 7)
- ATP1A2 (ATPase Na+/K+ transporting subunit alpha 2)
- SRD5A3 (steroid 5 alpha-reductase 3)
- NDUFV1 (NADH:ubiquinone oxidoreductase core subunit V1)
- CCT5 (chaperonin containing TCP1 subunit 5)
- RSL24D1 (ribosomal L24 domain containing 1)
- SIDT1 (SID1 transmembrane family member 1)
- ZNF146 (zinc finger protein 146)
- GABRG1 (gamma-aminobutyric acid type A receptor subunit gamma1)
- GABRB1 (gamma-aminobutyric acid type A receptor subunit beta1)
- TDP2 (tyrosyl-DNA phosphodiesterase 2)
- CACNB1 (calcium voltage-gated channel auxiliary subunit beta 1)
- PRRT2 (proline rich transmembrane protein 2)
